Organism: Homo sapiens
Source: miEAA, NPInter mature

microRNAs (1):
hsa-miR-324-3p

microRNA set: CACNA1I
